Organism: Homo sapiens
Source: Harmonizome dataset DGIdb Drug Targets 2026
Set type: drug
Association: protein-drug associations by data aggregation and curation
Measurement: association by data aggregation

Genes (11):
- MITF (melanocyte inducing transcription factor)
- PAX8 (paired box 8)
- GLP1R (glucagon like peptide 1 receptor)
- HPGD (15-hydroxyprostaglandin dehydrogenase)
- ATXN2 (ataxin 2)
- ATAD5 (ATPase family AAA domain containing 5)
- IDH1 (isocitrate dehydrogenase (NADP(+)) 1)
- GMNN (geminin DNA replication inhibitor)
- VDR (vitamin D receptor)
- NFE2L2 (NFE2 like bZIP transcription factor 2)
- CYP3A4 (cytochrome P450 family 3 subfamily A member 4)

Gene list: AURIN
A diarylmethane that has formula C19H14O3. (Chemical Entities of Biological Interest Ontology, CHEBI_34544)
Link: https://dgidb.org/results?searchType=drug&searchTerms=AURIN
